# cell communication by electrical coupling

Organism: Homo sapiens
Source: miEAA, miRPathDB GO Biological process mature

microRNAs (4):
- hsa-miR-1-3p
- hsa-miR-196b-5p
- hsa-miR-199a-5p
- hsa-miR-206
